Organism: Homo sapiens
Source: Enrichr library CellMarker 2024
Set type: marker genes of a cell type
Resource: http://bio-bigdata.hrbmu.edu.cn/CellMarker/

Genes (9):
- ITGAE (integrin subunit alpha E)
- CD44 (CD44 molecule (IN blood group))
- CXCR6 (C-X-C motif chemokine receptor 6)
- CD101 (CD101 molecule)
- PDCD1 (programmed cell death 1)
- CD69 (CD69 molecule)
- CCR5 (C-C motif chemokine receptor 5)
- ITGA1 (integrin subunit alpha 1)
- CCR8 (C-C motif chemokine receptor 8)

Gene list: Tissue Resident Memory T(TRM) Cell Blood Human
